Organism: Homo sapiens
Source: miEAA, miRPathDB Reactome mature

microRNAs (28):
- hsa-miR-15b-5p
- hsa-let-7a-3p
- hsa-miR-16-1-3p
- hsa-miR-622
- hsa-miR-152-3p
- hsa-miR-5587-5p
- hsa-miR-3147
- hsa-miR-4524b-5p
- hsa-miR-24-3p
- hsa-miR-646
- hsa-miR-5191
- hsa-miR-449a
- hsa-miR-34c-5p
- hsa-miR-497-5p
- hsa-miR-448
- hsa-miR-34a-5p
- hsa-miR-29a-3p
- hsa-miR-206
- hsa-miR-4464
- hsa-miR-155-5p
- hsa-miR-4748
- hsa-miR-34b-3p
- hsa-miR-503-5p
- hsa-miR-524-5p
- hsa-miR-195-5p
- hsa-miR-4524a-5p
- hsa-miR-200c-3p
- hsa-miR-651-3p

microRNA set: PTK6 Regulates Cell Cycle
